GO term: nuclear replisome
Species: Saccharomyces cerevisiae S288C
Database: Gene Ontology annotations
Description: A multi-component enzymatic machine at the nuclear replication fork, which mediates DNA replication. Includes DNA primase, one or more DNA polymerases, DNA helicases, and other proteins.
Identifier: GO:0043601
Parent terms: is a replisome; is a nuclear protein-containing complex; part of nuclear replication fork
Child terms with annotated genes: alpha DNA polymerase:primase complex (4); DNA replication factor A complex (3); delta DNA polymerase complex (3)
Aspect: cellular component
Evidence codes: IDA direct assay

Genes annotated directly (1):
- HCS1 (ATP-dependent 5'-3' DNA helicase HCS1): is active in, IDA PMID:8257676

Further genes annotated to more specific terms (10):
POL32, POL12, PRI2, POL31, POL3, PRI1, POL1, RFA2, RFA3, RFA1
